# post-embryonic organ development

Organism: Homo sapiens
Source: Harmonizome dataset GO Biological Process Annotations 2015
Set type: biological process

Development, taking place during the post-embryonic phase, of a tissue or tissues that work together to perform a specific function or functions. Development pertains to the process whose specific outcome is the progression of a structure over time, from its formation to the mature structure. Organs are commonly observed as visibly distinct structures, but may also exist as loosely associated clusters of cells that work together to perform a specific function or functions. (Gene Ontology, GO_0048569)

Genes (6):
- ERCC1 (ERCC excision repair 1, endonuclease non-catalytic subunit)
- MYO1E (myosin IE)
- VEGFA (vascular endothelial growth factor A)
- BCL11B (BCL11 transcription factor B)
- KLF4 (KLF transcription factor 4)
- FZD5 (frizzled class receptor 5)

Link: http://amigo.geneontology.org/amigo/term/GO:0048569
